Relations of Homo sapiens MIR99AHG in curated interaction databases, through Pathway Commons

MIR99AHG interacts with HNRNPL (BioGRID) [PMID 28611215].